PMC5312331-oncotarget-07-59556-s002.xlsx-Tumor VS Normal Down 205-Unnamed 27
Homo sapiens, Enrichr library Rummagene signatures

Study: PMC5312331
Set type: gene sets mined from supplementary tables of open-access papers
Resource: https://rummagene.com/

Labelled down (82):
ABHD5, ADARB1, ADRM1, AKT3, AP1S2, ARHGAP23, ATP7B, CASP12, CCDC50, CCL15, CCL23, CCL4, CCL4L1, CCL4L2, CD59, CNN3, CREB5, CYP21A1P, CYP21A2, DDX5, DHFR, DHFR2, EOGT, EPB41L4A, GUCY1A1,
HHIP, IL15RA, IL17D, IRAK3, KMT2C, LDB2, LMF1, LMNTD2, LONP2, LRIG1, LST1, MAFK, NCR3, NEDD4L, NR4A1, NSMCE1, PDCD6IP, PDE1C, PEAK1, PEBP4, PKIA, PRKCE, PSMD14, PTPRG, PTPRN2,
RABL2A, RABL2B, RORA, RUNX1T1, SDCCAG8, SEC24D, SEMA6D, SHC3, SLC15A3, SLC24A4, SLC25A4, SLC38A2, SNX10, SPRYD7, STX3, SYNPO2, THSD4, TLDC2, TM6SF1, TMEM132A, TMF1, TNXA, TNXB, TRAF3IP2, TRIM2,
TYROBP, USP47, WDR81, WHR1, WWC2, ZEB2, ZSCAN2
